# Metabolism Of Steroid Hormones R-HSA-196071

Organism: Homo sapiens
Source: Enrichr library Reactome 2022
Set type: genes taking part in a curated pathway
Resource: https://reactome.org/download-data

Genes (35):
- AKR1B1 (aldo-keto reductase family 1 member B)
- AKR1B15 (aldo-keto reductase family 1 member B15)
- CD163L1 (CD163 molecule like 1)
- CHGA (chromogranin A)
- CYP11A1 (cytochrome P450 family 11 subfamily A member 1)
- CYP11B1 (cytochrome P450 family 11 subfamily B member 1)
- CYP11B2 (cytochrome P450 family 11 subfamily B member 2)
- CYP17A1 (cytochrome P450 family 17 subfamily A member 1)
- CYP19A1 (cytochrome P450 family 19 subfamily A member 1)
- CYP21A2 (cytochrome P450 family 21 subfamily A member 2)
- FDX1 (ferredoxin 1)
- FDX2 (ferredoxin 2)
- FDXR (ferredoxin reductase)
- HSD11B1 (hydroxysteroid 11-beta dehydrogenase 1)
- HSD11B2 (hydroxysteroid 11-beta dehydrogenase 2)
- HSD17B1 (hydroxysteroid 17-beta dehydrogenase 1)
- HSD17B11 (hydroxysteroid 17-beta dehydrogenase 11)
- HSD17B12 (hydroxysteroid 17-beta dehydrogenase 12)
- HSD17B14 (hydroxysteroid 17-beta dehydrogenase 14)
- HSD17B2 (hydroxysteroid 17-beta dehydrogenase 2)
- HSD17B3 (hydroxysteroid 17-beta dehydrogenase 3)
- HSD3B1 (hydroxy-delta-5-steroid dehydrogenase, 3 beta- and steroid delta-isomerase 1)
- HSD3B2 (hydroxy-delta-5-steroid dehydrogenase, 3 beta- and steroid delta-isomerase 2)
- LHB (luteinizing hormone subunit beta)
- POMC (proopiomelanocortin)
- SERPINA6 (serpin family A member 6)
- SRD5A1 (steroid 5 alpha-reductase 1)
- SRD5A2 (steroid 5 alpha-reductase 2)
- SRD5A3 (steroid 5 alpha-reductase 3)
- STARD3 (StAR related lipid transfer domain containing 3)
- STARD3NL (STARD3 N-terminal like)
- STARD4 (StAR related lipid transfer domain containing 4)
- STARD6 (StAR related lipid transfer domain containing 6)
- TSPO (translocator protein)
- TSPOAP1 (TSPO associated protein 1)
